optic primordium
Danio rerio, FishEnrichr library Anatomy GeneRIF

Set type: genes linked to the term through PubMed papers that mention both

Genes (16):
ccnd1, cdon, fgf1a, fgf24, fgf3, gdf6a, hdac1, hdac3, ildr1b, meis1b, mych, pcdh19, per2, ptena, ptenb, shha
